Organism: Gallus gallus
Source: Gene Ontology annotations
Aspect: biological process
Evidence codes: IBA biological aspect of ancestor; IEA electronic annotation

Genes annotated directly (6):
- PLSCR1 (phospholipid scramblase 1): involved in, IEA
- TRPC5 (transient receptor potential cation channel subfamily C member 5): involved in, IEA
- XKR4 (XK related 4): involved in, IBA
- XKR6 (XK related 6): involved in, IBA
- XKR7 (XK related 7): involved in, IBA
- XKR8 (XK related 8): involved in, IBA; IEA

GO term: phosphatidylserine exposure on apoptotic cell surface
A phospholipid scrambling process that results in the appearance of phosphatidylserine on the outer leaflet of the plasma membrane of an apoptotic cell, which acts as an 'eat-me' signal for engulfing cells. Phosphatidylserine is exposed on the apoptotic cell surface by a phospholipid scramblase activity.
Identifier: GO:0070782
Synonyms: externalization of phosphatidylserine
Parent terms: is a plasma membrane phospholipid scrambling; part of execution phase of apoptosis
